Organism: Homo sapiens
Source: miEAA, GO Annotations indirect mature

microRNAs (32):
- hsa-miR-124-3p
- hsa-miR-146b-3p
- hsa-miR-1913
- hsa-miR-208a-3p
- hsa-miR-208b-3p
- hsa-miR-210-5p
- hsa-miR-3135a
- hsa-miR-3173-5p
- hsa-miR-324-3p
- hsa-miR-3617-5p
- hsa-miR-3658
- hsa-miR-4252
- hsa-miR-4282
- hsa-miR-4749-3p
- hsa-miR-4793-3p
- hsa-miR-499a-5p
- hsa-miR-508-5p
- hsa-miR-542-3p
- hsa-miR-641
- hsa-miR-6501-3p
- hsa-miR-6512-3p
- hsa-miR-6720-5p
- hsa-miR-6752-3p
- hsa-miR-6799-3p
- hsa-miR-6800-5p
- hsa-miR-6807-5p
- hsa-miR-6849-3p
- hsa-miR-766-3p
- hsa-miR-7703
- hsa-miR-7856-5p
- hsa-miR-7976
- hsa-miR-874-3p

microRNA set: GCN2-mediated signaling (GO:0140469)
